microRNA set: negative regulation of Wnt signaling pathway
Species: Mus musculus
Database: miEAA, miRPathDB GO Biological process mature

microRNAs (4):
- mmu-miR-582-3p
- mmu-miR-291a-5p
- mmu-miR-291b-5p
- mmu-miR-127-3p
